Organism: Xenopus tropicalis
Source: Gene Ontology annotations
Aspect: molecular function
Evidence codes: IBA biological aspect of ancestor; IEA electronic annotation

Genes annotated directly (2):
- slc6a2 (solute carrier family 6 member 2): enables, IBA
- slc6a3 (solute carrier family 6 (neurotransmitter transporter), member 3): enables, IEA

GO term: dopamine:sodium symporter activity
Enables the transfer of a solute or solutes from one side of a membrane to the other according to the reaction: dopamine(out) + Na+(out) + Cl-(out)= dopamine(in) + Na+(in) + Cl-(in).
Identifier: GO:0005330
Synonyms: dopamine transmembrane transporter activity; dopamine:sodium:chloride symporter activity; sodium/dopamine symporter activity
Parent terms: is a monoamine transmembrane transporter activity; is a sodium:chloride symporter activity
